GO term: structural constituent of chromatin
Species: Candida parapsilosis CDC317
Database: Gene Ontology annotations
Description: The action of a molecule that contributes to the structural integrity of chromatin.
Identifier: GO:0030527
Parent terms: is a structural molecule activity
Aspect: molecular function
Evidence codes: IEA electronic annotation

Genes annotated directly: enables, IEA (10):
- CPAR2_107090 (uncharacterized protein)
- CSE4 (centromeric DNA-binding histone H3-like protein)
- HHF1 (histone)
- HHF22 (histone)
- HHO1 (histone)
- HHT1 (Hht1p)
- HHT2 (histone)
- HHT21 (Hht21p)
- HTA2 (histone H2A)
- HTA3 (histone H2AZ)
